GO term: kinesin II complex
Species: Danio rerio
Database: Gene Ontology annotations
Description: A complex consisting of two distinct motor subunits that form a heterodimer complexed with a third non-motor accessory subunit, the kinesin associated protein or KAP; the KIF3 heterodimer interacts via its C-terminal portion with KAP, which is thought to regulate the binding of the motor to cargo membranes.
Identifier: GO:0016939
Parent terms: is a kinesin complex
Aspect: cellular component
Evidence codes: IBA biological aspect of ancestor; IEA electronic annotation

Genes annotated directly (2):
- kif3a (kinesin family member 3A): part of, IEA
- kifap3b (kinesin-associated protein 3b): part of, IBA
